Set: ARID3B
Species: Homo sapiens
Database: Harmonizome dataset Pathway Commons Protein-Protein Interactions
Description: AT rich interactive domain 3B (BRIGHT-like). This gene encodes a member of the ARID (AT-rich interaction domain) family of DNA-binding proteins. The encoded protein is homologous with two proteins that bind to the retinoblastoma gene product, and also with the mouse Bright and Drosophila dead ringer proteins. A pseudogene on chromosome 1p31 exists for this gene. Members of the ARID family have roles in embryonic patterning, cell lineage gene regulation, cell cycle control, transcriptional regulation and possibly in chromatin structure modification. [provided by RefSeq, Jul 2008] (NCBI Entrez Gene Database, 10620)
Link: http://www.ncbi.nlm.nih.gov/gene/10620
Set type: interacting protein
Association: protein-protein associations from low-throughput or high-throughput protein-protein interaction data
Measurement: association by data aggregation

Genes (172):
ALKBH2, ALYREF, APP, APTX, ARID3A, ASF1A, ASPH, ATF2, C19orf53, CDK9, CIRBP, CMAS, CNBP, DAZAP1, DDB1, DDB2, DDX1, DDX5, DECR2, DIS3L2, DNAJC9, DUS3L, ERI1, FBL, FN1,
FOXK1, GLUD1, H1-0, H1-10, H1-2, H1-4, H1-5, H4C6, HMGA1, HMGA2, HMGB1, HMGB2, HMGB3, HNF1A, HNRNPA0, HNRNPA1, HNRNPA2B1, HNRNPA3, HNRNPAB, HNRNPD, HNRNPDL, HNRNPU, HP1BP3, HSPA8, HSPA9,
IMPDH2, IRF9, KIFC1, LIG3, LSM14A, LSM14B, LSM2, LYZ, MACF1, MAP4, MEPCE, METTL17, MGME1, MORF4L2, MPG, MRPS2, MRPS23, MRPS9, MSH2, MSH3, MSH6, MSI2, NFAT5, NUCLEOLIN, PABPN1,
PARP1, PARP2, PCBP1, PCBP2, PNKP, POLB, POLG, POLR1C, POLR2E, POLR2H, POLR3A, POLR3B, POLR3C, POLR3D, POLR3E, POLR3F, POLR3H, POT1, POU2F1, PRKDC, PSIP1, PTBP1, PXN, RB1, RBM39,
RECQL, REPIN1, RFC1, RFC2, RFC3, RFC4, RFC5, RNASEH1, RNMT, RPA1, RPA2, RPA3, RPL17, RPL22, RPL23, RPL23A, RPL24, RPL26, RPL27A, RPL31, RPL35, RPL38, RPL8, RPS10, RPS11,
RPS13, RPS14, RPS15A, RPS23, RPS24, RPS25, RPS26, RPS3, RPS3A, RPS4X, RPS4Y1, RPS4Y2, RPS6, RPS7, RPS8, RTRAF, SET, SMARCA5, SMARCAL1, SNRPD3, SOX2, SOX9, SRP14, SRP9, SSB,
SSBP1, SSRP1, SUB1, SYNE1, TFAM, TFPI, THAP11, TIA1, TIAL1, TINF2, TOP1, TRMT6, TRMT61A, U2AF2, UBC, XRCC1, XRCC5, XRCC6, YBX1, YBX3, ZC3H15, ZNF787
